Organism: Mus musculus
Source: CellMarker 2.0
Tissue: Embryo
Condition: normal

Marker genes (7):
- Pik3c2g (phosphatidylinositol-4-phosphate 3-kinase catalytic subunit type 2 gamma): experiment (PMID 30787437)
- Apoa2 (apolipoprotein A-II): experiment (PMID 30787437)
- Alb (albumin): experiment (PMID 30787437)
- Hoga1 (4-hydroxy-2-oxoglutarate aldolase 1): experiment (PMID 30787437)
- Afp29: experiment (PMID 30787437)
- Afp (alpha fetoprotein): experiment (PMID 30787437)
- Tfeb (transcription factor EB): experiment (PMID 30787437)

Cell type: Hepatocyte, Embryo
Cell Ontology: CL:0000182
Papers: The single-cell transcriptional landscape of mammalian organogenesis. Nature 2019 (PMID 30787437)
